PAX5 (paired box 5)
Homo sapiens, ChEA3, ReMap ChIP-seq library

Content: genes near the strongest ChIP-seq peaks of the factor, merged over experiments

Putative targets (1453):
CIRBP, MIDN, CIRBP-AS1, TNFRSF13C, ATP5F1D, FAM174C, MIR378I, MKNK2, CBARP, ARID3A, SHISA8, NEAT1, POLR2E, IL40, GPX4, IZUMO4, IRF4, GPR132, KISS1R, MOB3A, CENPM, MIR5684, JUNB, PIM3, MIR6821,
MIR4530, LAPTM5, ZFP36, RPS6KB2-AS1, PLEKHG2, PTPRCAP, JSRP1, OAZ1, SYNGR2, R3HDM4, MALAT1, MIR4420, PTPN6, MIR4750, ACTB, TMC6, TMEM259, RNU6-2, RNU7-1, RPS6KB2, P2RY11, SNORD105B, SNORD105, C12orf57, CNN2,
PPAN, PPAN-P2RY11, ARHGAP45, TMC8, GRIN3B, MIR6787, CORO1B, CIMAP1B, EFEMP2, CTSW, PEAK3, TYMP, ANGPTL6, CFL1, FIBP, WDR18, CCDC85B, EFNA2, MIR612, AKT1S1, MUS81, PNKP, MIR4321, TBC1D17, SCO2,
MIR142, PRDX2, ABCA7, CDC42BPG, CCDC106, BBC3, PPP1CA, AMH, MIR6731, CCDC9, MIR4736, BTBD2, CD74, DUSP2, TSPOAP1, MIR4505, EIF3G, ORAI2, METRN, ZNF581, CXXC5-AS1, EHD1, FBXL16, ZNF580, ARHGDIA,
WDR24, JMJD8, CCR6, SLC16A3, MIR200CHG, FBXL18, CXXC5, LINGO3, STUB1, MIR200C, PER1, ANTKMT, MIR6883, ACTG1, TSPOAP1-AS1, HIC1, MIR141, KLHDC7B, ZFP36L1, MIR4647, RHOF, MRPL4, CARNS1, MIR6881, RHBDL1,
LINC01089, SLC35B2, TLCD1, BHLHE40-AS1, ASTL, SETD1B, MIR3190, SOX18, TCEA2, MIR23A, MIR27A, MIR24-2, NEK8, HSP90AB1, SNORA52, BHLHE40, PIDD1, BTG2, RPLP2, BTG2-DT, PDE4A, CABP4, DENND3, PNPLA2, AGRN,
U2AF2, KLF16, GPR152, MIR212, MIR192, COTL1, SOCS3, P4HB, MIR4745, MIR132, MIR194-2, PTMA, RHOT2, LINC02255, RNASEH2A, TRIM7, CDC37, FSCN2, AP3D1, UBALD2, DOT1L, ZNF784, SNORD4B, FKBP2, MZF1-AS1,
UBE2M, TNFRSF14, LINC01962, SNORD42A, MVD, SNAI3-AS1, TNFRSF14-AS1, VAMP2, ZBTB7A, MIR7850, MIR1181, MIR3187, HAGHL, SNORD4A, CCDC78, MIR33A, MICOS13, ICAM1, CHMP2A, ABHD17A, MED29, CYBA, HSD11B1L, PAF1, PPP1R14B,
CCR7, FOSL1, PLEKHJ1, SCARNA12, CRACR2B, ENO3, PFN1, MIR1244-1, VEGFB, MIR194-2HG, SF3A2, WDR90, SH2B3, RTN2, MYO1C, MIR6813, ID3, SLC15A4, PLEC, DNAJC4, SNORD42B, MIR6789, PPM1N, TRAF4, FCER2,
ERCC1, MATN1, PTBP1, KDM6B, RBM38, NOL3, HES7, HSF4, SCYL1, MIR3188, FOSB, TRAPPC5, JUND, FSCN1, DNMT1, ANAPC11, S1PR2, MIR339, SAPCD2, ALYREF, IRF2BPL, C20orf204, NFKBIE, GPS2, MIR6807,
RPL23A, TRIM41, MIR1227, MIR4638, PLCB3, MIR4322, SLC25A11, PIK3R5, TRPT1, RNF167, TBC1D10C, NUDT22, NANOS3, INAFM1, VASP, LSP1, UAP1L1, TNFSF9, DUSP22, GADD45B, RGS19, SNORD118, PRR7, RAB34, TMEM88,
OPRL1, SSBP4, TMEM107, RN7SL236P, MIR155, LINC02288, ALOXE3, SELPLG, NEURL4, LTA, PRR7-AS1, SLC25A22, GPR137, TNF, LINC00528, MDS2, PCBP1-AS1, FGR, LINC01816, MGAT4B, SQSTM1, PLXNB2, BLK, CSNK1D, MIR548O,
CD151, TRADD, NCAPH2, PANO1, MZF1, OVCA2, MIR4513, FBXL8, NPB, TNFRSF8, ESRRA, PHB2, LINC01977, PTOV1-AS2, LMF2, MIR5196, FBXL15, EMG1, CYB5D1, SNAI3, CSK, CDT1, CATSPERZ, LINC01353, RNU6-487P,
TRIM28, SELENOO, CBX4, MIR6075, MCEMP1, MIR4298, RNPEPL1, RPL18, SPHK2, ISG15, BID, SMG9, ATF5, PHF23, HNRNPL, RN7SL525P, NOXO1, GFER, PSD, TRAF1, MAN1B1-DT, KMT2B, MAN1B1, HES4, DUSP4,
BCL3, ANKMY1, ENTPD2, EIF5A, DVL2, ST6GALNAC4, ST6GALNAC6, CFAP410, IL4I1, MATCAP1, BORCS6, TBL3, NOTCH1, ATN1, NALT1, MIR4674, NUP62, SACK1E, GABARAP, TMEM134, TUBB, REXO1, RFTN1, KLF6, MCRIP2,
APRT, ACAP1, PLPPR3, BAD, SPAG7, METTL26, SCAMP4, TK1, CYP2W1, GP1BA, PHF19, ADAT3, SYNGR3, AFMID, IL17C, RECQL4, LRRC14, SMAD7, TRIM8, RNF126, LTB, RPL36, MDC1, TNFRSF4, KCNK4,
RNF151, TMSB4X, DUSP28, PUSL1, MIR548H2, DBP, RN7SL121P, MIR1229, IGFLR1, TRABD, ACAP3, SNORA78, IER2, CIC, STX10, SNHG9, RPS2, ZNHIT2, DUSP5, LINC01775, MIR155HG, UBTF, ZNF48, FFAR1, MIR6782,
FLOT1, MIR4749, MATN1-AS1, TRMT112, PRDX5, IER3-AS1, IFI30, SOX12, HEXIM1, MIR6750, SLC33A2, RN7SL328P, GPR146, MIR6727, LKAAEAR1, SPEN, PGS1, TM7SF2, HLA-DMA, MIR6864, BRD2, PFKL, DDIT4-AS1, CDKN1A, OGFR,
OGFR-AS1, MIR6088, SHFL, SNORA64, ZNF837, NPDC1, TMEM151B, IER3, MIR6865, PCYT2, FAM89B, CCND2, CD22, IL21R, DDIT4, RPS5, ZNRD2, ZNRD2-DT, SNORA10, PANDAR, MIR4754, SPIB, PPP1R9B, COX19, TNFRSF18,
RENBP, RAPGEF1, LINC02298, PAX5, F12, NME3, FGF22, NFKB2, SERTAD1, SDF4, MRPL49, EHBP1L1, ALG12, B3GALT6, MRPS34, PSENEN, MROH6, EME2, IQCN, ISYNA1, ICAM4, SYCE3, FAU, ASMTL, H2BC8,
ZBTB45, H2AC8, AZU1, U2AF1L4, CIITA, NAPRT, GNGT2, RNF223, SNORD3J, CCND2-AS1, PCBP1, CRELD2, ZNF512B, LST1, APC2, MIR4487, ABI3, GRINA, CRK, KLF13, RN7SL649P, SEPTIN1, NEK6, HNRNPF, LMNB2,
ATP6V0C, NAA10, RMI2, ARHGAP4, EIF4A1, INTS11, CPTP, PTOV1-AS1, MIR8085, MIR6726, SNORA48, ING1, LRRC24, GPR55, GRK6, MIR4751, RPS15, ELP5, RAB8A, CARS2, RPS16, KCNC3, MIR324, SOCS1, SLC16A13,
NDUFB10, MRGBP, TAS1R3, ERF, IL12RB1, SNORD10, RNU6-1238P, SAMD10, PIEZO1, MAPK11, SNORA68, LTC4S, SUPT5H, ADAP1, WFIKKN1, SNORA67, HCFC1-AS1, DYNLT4, MIR193B, MAST3, ICAM5, BTBD19, CEND1, CTDNEP1, PTOV1,
SUPT4H1, RPL18A, GPT, CD68, MT-TR, MT-ND4L, LTBP3, PIK3CD, MT-ND3, MT-ND4, MT-TG, EXOC3L1, THEMIS2, PLK3, PFN3, ATXN7L3, MIR193BHG, ATP6V1G2, HCFC1, PROCA1, KCNN1, FERMT3, PRPF6, MT-CO3, RFC2,
BCL6B, MT-TH, PLEKHH3, MT-TS2, RUNX3, MT-TL2, MT-ND5, SRMS, FNDC11, COL9A3, CBX8, TMEM187, MIR365A, MT-ATP6, MAFG, MILIP, CD79A, PIK3CD-AS1, H3C6, MT-ATP8, TEDC1, MT-TK, ZNF213-AS1, DBN1, MLLT6,
MIR4492, H4C5, CCDC57, C8orf82, MYL11, KCNN4, MIR6808, MT-CO2, MT-TD, MT-TS1, CRIP1, RPL3L, ANXA2R, DAZAP1, AURKB, RNF166, MIR661, CTU2, DLG4, IRF1, GPER1, BEST2, CAPN10-DT, CAPN10, SIRT7,
SPACA4, NACC1, RN7SL353P, PHOSPHO1, SLAMF1, PTK6, RETN, MPV17L2, TBC1D10B, GSDMD, MT-CO1, MT-TY, MT-TC, CBFA2T3, TNNI2, MT-TN, MT-TA, NFKBIL1, TRMT1, MT-TW, LIN37, ANKRD33B, SLC39A13, MIR497HG, MT-ND6,
ATP6V1G2-DDX39B, MT-TE, MT-CYB, H2BC7, H2AC7, IGHM, NR1H2, MIR4734, MIR4539, MPDU1, MT-ND2, MT-TM, MT-TQ, SENP3-EIF4A1, ARHGEF1, MT-TI, PIP5KL1, RITA1, MIR4538, DDX54, PAQR4, RN7SL499P, DVL1, FUT7, E2F4,
LRRC25, CYP11A1, RNU6-9, SENP3, H3C4, ZNF865, SH2D3C, B3GNT9, HSD17B1, RNF225, MIR4285, CDK5R1, LIME1, MT-ND1, MED16, ACTL10, TIGD5, ZNF627, MT-TL1, MIR497, CTDSP1, ZNF213, SLC16A11, PLIN3, ELOF1,
AMDHD2, MELTF, EMD, MIR6751, MIR4537, TPCN1, MIR195, DRC10, PPP1R35, PIM2, ATF4, TRPV2, LINC00324, CDK9, LINC02332, KREMEN2, PDLIM7, NOXA1, MIR3960, EXD3, MYBPC2, NRSN2, MT-TT, CYSRT1, SLC34A3,
CIAO3, CISD3, NECAB3, MIR6749, FRMD8, RNF224, MT-TP, SERTAD3, MAZ, LINC02090, TUBB4B, FAM167A, PRRT2, TNFRSF13B, HES5, RNA5SP440, MIR4726, FLNA, USP3, FFAR3, POLRMT, ACP5, H1-3, ZCWPW1, COASY,
VAV2, TNIP1, NUBP2, ACADVL, GAMT, H4C2, NRSN2-AS1, PRXL2B, DPP7, EEF1D, MEPCE, SH2B2, MIR5188, H3C2, CUEDC2, MLEC, ADO, POLR2L, PRX, RNF208, PLCD3, HEXIM2, FSTL3, ITGB2, UBC,
TFEB, UCKL1, MT-RNR2, SCNN1D, H2AC4, MT-TV, ITGB2-AS1, TCF3, RAC2, PAGR1, PRMT1, TSPAN4, CNTNAP1, SGCA, IRF7, TPGS1, TBC1D24, MIR589, YBX2, RPL10, HRAS, LRRC56, P2RY8, CA11, KCTD11,
ARFRP1, ACBD4, C11orf68, ABCA2, KLHL36, CD27-AS1, LINC01970, TAPBPL, ZGPAT, DENND6B, DRAP1, TNFSF13, MXRA8, MIR26B, MDC1-AS1, NDUFAF8, TEPSIN, BACC1, HSPA1A, DDX39A, SLC35A2, HSPA1B, PHF13, MAPK12, LINC01627,
TNP2, NTN3, MT-RNR1, C20orf144, DEF8, HSPA1L, PRMT2IP, MT-TF, H4C6, UPK2, ZFP36L2, NUDT1, MRM2, ENTPD8, LINC01786, H4C1, KLHL21, MIR4462, PKMYT1, ZNF771, PYCR1, C19orf25, BAIAP3, NAB2, UBE2J2,
SLC35E1, BCL9L, SLC2A4RG, ZMYND19, PRM1, ARID5A, MIR6836, RIPOR1, DPH1, WRAP73, MIR6797, SEMA4A, NEMP1, LINC01126, PANK4, TUBB4A, MLX, ZNF775, CCR10, TP73, GAPDH, SORL1, ZC3H12D, CCDC102A, MHENCR,
LINC02560, ZBTB32, SYVN1, GMEB2, SNORA70, NCR3, B2M, FLT3LG, AIP, IGHJ6, C1QTNF12, NAPSA, PATL2, AHDC1, H3C1, UCKL1-AS1, MIR4687, PERM1, SOX4, CD27, SAMD14, STIM1, NR2F6, HSH2D, TRAJ44,
AURKAIP1, SCIMP, TRAF3, SNORD32A, SNORD33, SNORD34, SNORD35A, RNU6-859P, LINC02908, CNPY4, TRAJ45, DIDO1, GID8, TRAJ43, LPAR2, TAF6, MNT, CIMIP2A, PRM3, ASB2, RPL13A, TRAJ46, RN7SL28P, YIF1A, RPS19BP1,
CLIP2, MIR181C, TRAJ47, TRAJ42, JADE2, CDCA4, MIR425, UBE2I, FIZ1, NDUFAF3, GDPGP1, DDX39B, RPS11, TRAJ41, MIR191, CCNL2, GSK3A, CCDC88B, MIR181D, IGHJ5, DDX39B-AS1, ZNF584, CIB1, PRM2, BMF-AS1,
EPN1, MIR4722, MVP, PIP5K1C, RN7SL657P, BEST4, CSNK1G2, SLC34A1, NFKBID, E2F2, IRF3, HCST, LSM4, TRAJ40, RAI1, SIPA1, SNORA9, MTA2, C5AR1, MIR3198-1, LINC01836, H4C4, SNORD35B, SH3BP2, MIR6774,
TRAJ48, MRPL20, TRAJ39, PTGIR, CUTA, TRAJ38, RNA5SP473, IGHJ4, SAMD1, MIR5088, NELFB, MIR6729, CLEC16A, GRN, RNASEK-C17orf49, TICAM1, SLC5A5, FCHSD2, TMEM119, LINC01679, SLC25A45, SNHG15, PPP1R37, SNORD83B, MCM7,
MYO1G, JARID2-AS1, BCL2L12, DALRD3, GRK2, DPM2, AP4M1, OCEL1, TRAC, STPG3-AS1, ZNF598, GIT1, MYADML2, TRAJ37, FTL, NPW, GEMIN7-AS1, MIR4690, TUT1, STPG3, GNG8, ADGRG5, LINC01547, TRAJ49, ZNF497,
SYNGAP1, RNASEK, MIR4526, AHNAK, SLX9, ANKRD13B, MIR4489, NDOR1, TMEM203, MARK4, GEMIN7, ALOX12-AS1, IGHJ3, DTX1, RHBDF2, S1PR4, TMEM151A, SET, TMEM72-AS1, SNHG32, SNX32, TRAJ36, H2BC3, RNU6-638P, RNU6-777P,
H4C7, SNORD83A, SOX15, MRPL28, CNIH2, DPH7, CAMK1D, RASSF4, TRPM2, CDKN2D, TOR4A, LONP1, TPRN, CCDC124, EEF1G, FPGS, MBLAC1, TRAJ50, DEXI, SNORD84, ZNF487, ANKLE2, H1-1, FMNL1, JAK3,
C19orf67, ACKR3, EGR1, CATSPERD, PYCR3, MIR7114, ROM1, EML3, E2F1, RNU5E-6P, SLC25A19, SNORD48, MIR7155, TRAJ35, LSM2, MIR7847, DDA1, LYL1, SMAD3, PIK3R2, ABHD8, TRAJ1, MIR146B, MIR3202-1, JARID2,
IGHJ2, ZNF296, MIR150, IGHD, TRIM69, RNH1, H3C7, H3C3, NAGLU, GRIN1, GREP1, TMEM95, RINL, TRAJ34, CD19, TRAJ2, FURIN, MIR6747, RHOG, ZNF524, SBNO2, NOP14-AS1, SLC75A1, IGHJ1, NLRC5,
ENO2, KRI1, TRABD2A, RNA5SP468, CXCR5, TLE3, MIR623, TYK2, UFSP1, IGHD7-27, ANKRD13D, TRAJ3, PGAP6, MGAT1, TRAJ33, INPP4A, H2BC9, RAB3A, AKNA, AUP1, CLDN7, STK11, TRAJ4, SLC17A9, SNORD43,
RNU6-927P, TYROBP, TUBG2, NUDT8, DENND2D, RN7SKP175, TRAJ32, HTRA2, FNBP1, IRF5, TRAJ7, WDR6, MIR1199, OGA, DOK1, TRAJ9, TMEM91, HMGA1, KCNIP2-AS1, FES, TBX10, DUS1L, TSPAN14, SRRT, TRAJ5,
KCNK7, TMSB10, TRAJ52, TRAJ10, TRAJ6, SF1, TRAJ11, TRAJ12, EXOC3L4, RFNG, ARRDC1, RABEP2, DOK3, SNN, ZC3H3, TRAJ13, PHF1, MIDEAS, CEMP1, MISP3, JAG1, PRR19, LINC01629, GCSAM, RPL3,
NDUFS7, TRAJ14, TRAJ31, CD40, MIR6768, RN7SL619P, SNORD52, PHRF1, TCP10L2, NRM, RAB44, LINC02132, FOXK2, IRF8, TCF7, MAP3K5, GPS1, B3GAT3, MIR3178, SLC25A6, GMIP, RN7SL219P, RAB1B, SSH1, IER5,
C1QTNF6, EGR3, MX1, TGFB1, SLC2A4, ELMO3, LMNTD2, RASSF7, RN7SL688P, HERPUD1, CDKN1B, TRAJ16, DQX1, MIR1282, GALK1, PIK3R6, MIR210HG, SLC19A1, RGS16, MIR210, TMEM129, LINC00847, PPP1R27, PSME2, TRAJ30,
CHIT1, HDAC10, TACC3, LENG9, SPATA2L, LINC01686, MIR619, MIR6752, MIR1469, TRAJ17, SH3BP1, ALKBH4, RNF31, HYPK, SMCR2, LRWD1, ACY3, LPCAT1, SH2D3A, HEIH, MIR106B, SLC7A6, TTYH3, LINC00677, PPP1R18,
VPS9D1-AS1, BMI1, TRAJ18, MIR93, SLBP, TRAJ29, RNF157, NFATC1, TNFRSF6B, TRAJ19, MIR25, PCNX3, PYGM, MAP3K11, CDHR5, MAF1, FAAP100, NRROS, PIGX, RNU6-419P, TNFAIP2, SSTR3, MIR6835, RSPH1, TRAJ20,
GANAB, PAFAH1B3, DCXR, POLD1, FOXP4, SLC37A1, TRAJ21, FAM167B, CTBP1-AS, TRAJ53, SERINC4, EMC9, MIR7703, DAO, TRAJ28, RGL2, USE1, MIR567, RNA5SP383, NFIC, SNORD96A, TRAJ27, IFFO1, RAC3, MYL6,
RN7SKP193, LCK, TRAJ22, RN7SL363P, CETP, ICMT, SCT, IRF9, LINC01063, IFNGR2, ICMT-DT, TPD52L2, VAV1, MIR4425, BAX, TRAJ26, GPR15, HLA-DMB, NEURL3, MEF2D, TRAJ25, CYC1, SLC29A1, PBX4, MAP3K14,
TRAJ23, THAP3, TRAJ24, TRAJ54, ANO8, HES1, LOXL3, KCNN3, MAD1L1, GTPBP3, C11orf98, CSKMT, SNORA57, IL13, CHI3L2, SAE1, MIR5090, REC8, SLC38A2, MELTF-AS1, CRIP2, SPON2, ZNF276, PLA2G6, GATD1,
MAG, RGS14, SPACDR, CERS4, RNU6-993P, VPS9D1, CYTH4, ABHD16B, MIR6875, SEMA7A, ZC3H4, LBHD2, IKBKE-AS1, NCLN, MIF4GD, TUBGCP6, MAFF, MIR6834, TAFAZZIN, FCGRT, FOXP4-AS1, NOTUM, USF2, SH3TC1, WDR46,
SNORD95, TEDC2, LINC02363, CENPX, MAP3K14-AS1, LRRC45, PFDN6, LTBP4, LINC00106, BCAS4, TRIB3, RTN4RL1, IL2RB, RN7SL466P, PSMC3IP, SLC25A39, LIMD2, LINC01348, MIR7846, SNORD37, CD72, PKN1, UQCC3, TMEM132A, PCDHGC5,
MYL6B, TNFRSF1B, TRIP6
